SOD1 (Homo sapiens): relations recorded in curated interaction databases

SOD1 interacts with AARS1 (IntAct/BioGRID) [PMID 29128334]; AASDHPPT (IntAct/BioGRID) [PMID 29128334]; ACAT1 (IntAct/BioGRID) [PMID 29128334]; ACO2 (IntAct/BioGRID) [PMID 29128334, 31536960]; ACOT7 (IntAct/BioGRID) [PMID 29128334]; ACTB (BioGRID) [PMID 31536960]; ACTN4 (IntAct/BioGRID) [PMID 29128334]; ACY1 (BioGRID) [PMID 26344197]; ADK (BioGRID) [PMID 26344197]; ADPRS (BioGRID) [PMID 31536960]; ADRM1 (IntAct/BioGRID) [PMID 29128334]; ADSL (BioGRID) [PMID 26344197]; AHCYL1 (BioGRID) [PMID 22939629]; AHSG (IntAct/BioGRID) [PMID 29128334]; AK2 (IntAct/BioGRID) [PMID 26344197, 29128334]; AKR1A1 (BioGRID) [PMID 26344197]; AKR1B1 (BioGRID) [PMID 26344197]; AKR1B15 (BioGRID) [PMID 26344197]; AKR1C2 (BioGRID) [PMID 26344197]; ALB (IntAct/BioGRID) [PMID 26496610]; ALDH7A1 (IntAct/BioGRID) [PMID 29128334]; ALDOA (IntAct/BioGRID) [PMID 24981860, 29128334]; AMFR (BioGRID) [PMID 19661182]; ANP32A (BioGRID) [PMID 24981860]; ANP32B (BioGRID) [PMID 24981860].
SOD1 interacts with ANXA1 (IntAct/BioGRID) [PMID 29128334]; ANXA5 (BioGRID) [PMID 24981860]; ANXA8 (IntAct) [PMID 32814053]; AP2B1 (IntAct) [PMID 32814053]; AP3D1 (IntAct/BioGRID) [PMID 29128334]; API5 (IntAct/BioGRID) [PMID 29128334]; APOL2 (IntAct/BioGRID) [PMID 28514442, 33961781]; APRT (IntAct/BioGRID) [PMID 29128334]; ARCN1 (BioGRID) [PMID 31536960]; ARF6 (IntAct) [PMID 26085633]; ARL16 (IntAct) [PMID 32814053]; ASCC1 (IntAct/BioGRID) [PMID 26496610]; ASNS (BioGRID) [PMID 26344197]; ATOX1 (BioGRID) [PMID 26344197]; ATP1A1 (IntAct/BioGRID) [PMID 29128334]; ATP5IF1 (BioGRID) [PMID 24981860]; ATP6V1A (IntAct/BioGRID) [PMID 29128334]; ATP6V1B1 (IntAct/BioGRID) [PMID 29128334]; BAG1 (BioGRID) [PMID 34428256]; BAG3 (IntAct) [PMID 21252941]; BAK1 (IntAct) [PMID 32814053]; BANF1 (IntAct/BioGRID) [PMID 29128334]; BAP1 (BioGRID) [PMID 35446349]; BASP1 (IntAct/BioGRID) [PMID 24981860, 29128334]; BCL2 (IntAct/BioGRID/HPRD) [PMID 15233914, 32814053].
SOD1 interacts with BCL2L13 (IntAct/BioGRID) [PMID 28514442, 33961781]; BLTP1 (IntAct/BioGRID) [PMID 30021884]; C11orf54 (BioGRID) [PMID 26344197]; C4BPA (IntAct) [PMID 26496610]; C6orf141 (IntAct) [PMID 32814053]; C9 (IntAct) [PMID 32814053]; CALM1 (BioGRID) [PMID 24981860]; CALM2 (BioGRID) [PMID 24981860]; CALM3 (BioGRID) [PMID 24981860]; CALR (BioGRID) [PMID 24981860]; CAMKK1 (IntAct) [PMID 32814053]; CAT (BioGRID) [PMID 26344197]; CBFB (BioGRID) [PMID 26344197]; CBLB (IntAct) [PMID 32814053]; CCAR2 (IntAct/BioGRID) [PMID 29128334]; CCS (BIND/IntAct/BioGRID/HPRD) [PMID 9726962, 11115513, 12968035, 20154138, 22508683, 24981860 and 5 more]; CCT2 (IntAct/BioGRID) [PMID 29128334]; CCT7 (IntAct/BioGRID) [PMID 29128334]; CCT8 (IntAct/BioGRID) [PMID 29128334]; CDC42 (IntAct/BioGRID) [PMID 29128334]; CDK6 (IntAct/BioGRID) [PMID 32707033]; CENPV (IntAct/BioGRID) [PMID 28514442, 33961781]; CEP55 (IntAct/BioGRID) [PMID 26496610]; CEP78 (BioGRID) [PMID 24981860]; CEP95 (IntAct/BioGRID) [PMID 30021884].
SOD1 interacts with CFL1 (BioGRID) [PMID 26344197]; CFL2 (BioGRID) [PMID 26344197]; CHCHD2 (IntAct/BioGRID) [PMID 29128334]; CKB (IntAct/BioGRID) [PMID 24981860, 29128334]; CLDN17 (IntAct/BioGRID) [PMID 29128334]; CLIC1 (BioGRID) [PMID 31536960]; CLIC4 (BioGRID) [PMID 31536960]; COLEC10 (BioGRID) [PMID 26344197]; COMMD1 (BioGRID) [PMID 20595380, 24691167]; COPA (IntAct/BioGRID) [PMID 29128334]; COPG1 (IntAct/BioGRID) [PMID 29128334]; COX17 (BioGRID) [PMID 26344197]; CPOX (BioGRID) [PMID 31536960]; CPSF7 (IntAct/BioGRID) [PMID 29128334]; CRIP1 (BioGRID) [PMID 26344197]; CRYAB (BioGRID) [PMID 22993064]; CRYBA2 (IntAct) [PMID 32814053]; CRYZ (IntAct/BioGRID) [PMID 29128334]; CSNK1D (IntAct) [PMID 32814053]; CTNNB1 (BIND) [PMID 15304487]; CTNND1 (IntAct/BioGRID) [PMID 30021884]; CUTA (IntAct/BioGRID) [PMID 29128334]; DAB2 (IntAct) [PMID 32814053]; DARS1 (IntAct/BioGRID) [PMID 29128334]; DAZAP1 (BioGRID) [PMID 26344197].
SOD1 interacts with DBI (BioGRID) [PMID 26344197]; DCAF4 (BioGRID) [PMID 32014991]; DCTN1 (IntAct) [PMID 21252941]; DCTN2 (IntAct) [PMID 21252941]; DDRGK1 (BioGRID) [PMID 32807901]; DDX39B (IntAct/BioGRID) [PMID 24981860, 29128334]; DECR1 (BioGRID) [PMID 31536960]; DENND4A (BIND) [PMID 14980218]; DES (IntAct/BioGRID) [PMID 29128334]; DNAJB1 (HPRD) [PMID 11457725]; DNM1L (IntAct/BioGRID) [PMID 29128334]; DSTN (IntAct/BioGRID) [PMID 26344197, 29128334]; DYNC2LI1 (IntAct) [PMID 21252941]; DYNLT1 (BioGRID) [PMID 21252941]; E2F4 (BIND) [PMID 15525513, 15782160]; EEF1B2 (IntAct/BioGRID) [PMID 29128334]; EEF1D (IntAct/BioGRID) [PMID 20195357, 29128334]; EEF1G (IntAct/BioGRID) [PMID 29128334]; EEF2 (IntAct/BioGRID) [PMID 29128334]; EIF1AX (IntAct/BioGRID) [PMID 29128334]; EIF2S1 (IntAct/BioGRID) [PMID 29128334]; EIF3A (IntAct/BioGRID) [PMID 29128334]; EIF3D (IntAct/BioGRID) [PMID 29128334]; EIF3E (IntAct/BioGRID) [PMID 29128334]; EIF3H (IntAct/BioGRID) [PMID 29128334].
SOD1 interacts with EIF3I (IntAct/BioGRID) [PMID 29128334]; EIF4A3 (IntAct/BioGRID) [PMID 29128334]; EIF5A (IntAct/BioGRID) [PMID 26496610]; ELAVL1 (IntAct/BioGRID) [PMID 29128334]; ENKUR (IntAct) [PMID 32814053]; ENO1 (BioGRID) [PMID 24981860, 26344197, 31536960]; ENO2 (BioGRID) [PMID 26344197]; ENO3 (IntAct/BioGRID) [PMID 26344197, 29128334]; EPDR1 (IntAct/BioGRID) [PMID 29128334]; EPRS1 (IntAct/BioGRID) [PMID 29128334]; ESR1 (BIND) [PMID 15304487, 15345050, 16009131]; ESR2 (BioGRID) [PMID 29509190]; ETFB (IntAct/BioGRID) [PMID 29128334]; EWSR1 (BioGRID) [PMID 24999758]; EXOSC6 (IntAct/BioGRID) [PMID 29128334]; EZH2 (BioGRID) [PMID 36517590]; FAAP20 (IntAct/BioGRID) [PMID 26496610]; FABP3 (BioGRID) [PMID 26344197]; FABP5 (BioGRID) [PMID 26344197]; FABP7 (BioGRID) [PMID 26344197]; FDX1 (BioGRID) [PMID 31536960]; FDX2 (BioGRID) [PMID 31536960]; FEN1 (IntAct/BioGRID) [PMID 29128334]; FGA (IntAct) [PMID 32814053]; FKBP1A (BioGRID) [PMID 26344197].
SOD1 interacts with FKBP1B (BioGRID) [PMID 26344197]; FKBP7 (BioGRID) [PMID 26344197]; FOXA1 (BIND) [PMID 16009131]; FUBP1 (IntAct/BioGRID) [PMID 29128334]; FYN (IntAct) [PMID 26496610]; GALNT10 (IntAct) [PMID 32814053]; GANAB (IntAct/BioGRID) [PMID 29128334]; GAPDH (IntAct/BioGRID) [PMID 26344197, 29128334]; GAR1 (IntAct) [PMID 26496610]; GCSH (BioGRID) [PMID 31536960]; GDI1 (IntAct/BioGRID) [PMID 29128334]; GIMAP6 (IntAct) [PMID 32814053]; GLO1 (IntAct/BioGRID) [PMID 29128334]; GLOD4 (BioGRID) [PMID 26344197]; GLRX (BioGRID) [PMID 26344197]; GNB1 (IntAct/BioGRID) [PMID 29128334]; GNB2 (IntAct) [PMID 32814053]; GNPDA2 (BioGRID) [PMID 26344197]; GOT1 (BioGRID) [PMID 26344197]; GPI (BioGRID) [PMID 31536960]; GPSM3 (IntAct) [PMID 32814053]; GPX4 (BioGRID) [PMID 26344197]; GRHPR (BioGRID) [PMID 31536960]; GSTK1 (IntAct/BioGRID) [PMID 29128334]; GSTO1 (BioGRID) [PMID 31536960].
SOD1 interacts with GSTP1 (IntAct/BioGRID) [PMID 29128334, 31536960]; GSTZ1 (BioGRID) [PMID 26344197]; H1-0 (IntAct/BioGRID) [PMID 29128334]; H1-10 (IntAct/BioGRID) [PMID 29128334]; H2AC4 (IntAct/BioGRID) [PMID 29128334]; H2AC8 (IntAct/BioGRID) [PMID 29128334]; H3-4 (BIND) [PMID 15680324]; H4C1 (BIND) [PMID 15345777]; H4C11 (BIND) [PMID 15345777]; H4C12 (BIND) [PMID 15345777]; H4C13 (BIND) [PMID 15345777]; H4C14 (BIND) [PMID 15345777]; H4C15 (BIND) [PMID 15345777]; H4C16 (BIND) [PMID 15345777]; H4C2 (BIND) [PMID 15345777]; H4C3 (BIND) [PMID 15345777]; H4C4 (BIND) [PMID 15345777]; H4C5 (BIND) [PMID 15345777]; H4C6 (BIND) [PMID 15345777]; H4C8 (BIND) [PMID 15345777]; H4C9 (BIND) [PMID 15345777]; HAGH (IntAct/BioGRID) [PMID 29128334]; HDAC6 (BioGRID) [PMID 23580651]; HEATR6 (BIND) [PMID 16009131]; HECW1 (BioGRID) [PMID 14684739].
SOD1 interacts with HEXB (IntAct/BioGRID) [PMID 26496610, 29128334]; HIBADH (BioGRID) [PMID 26344197]; HIBCH (BioGRID) [PMID 26344197]; HINT1 (IntAct/BioGRID) [PMID 29128334]; HINT2 (BioGRID) [PMID 31536960]; HIVEP1 (IntAct/BioGRID) [PMID 26496610]; HMGB1 (IntAct/BioGRID) [PMID 29128334]; HMGB3 (IntAct/BioGRID) [PMID 29128334]; HMGN1 (BioGRID) [PMID 24981860]; HNF4A (BIND) [PMID 14988562]; HNRNPAB (IntAct/BioGRID) [PMID 29128334]; HNRNPLL (IntAct) [PMID 32814053]; HOXB2 (HPRD) [PMID 16079151]; HOXC4 (IntAct) [PMID 32814053]; HRNR (IntAct/BioGRID) [PMID 29128334]; HSP90AA5P (IntAct) [PMID 29128334]; HSP90AB1 (BioGRID) [PMID 28215707]; HSP90AB3P (IntAct) [PMID 29128334]; HSP90B1 (IntAct/BioGRID) [PMID 24981860, 29128334]; HSPA1A (IntAct/BioGRID) [PMID 21252941, 32687490]; HSPA1B (IntAct/BioGRID) [PMID 21252941, 32687490]; HSPA4 (IntAct/BioGRID) [PMID 15198682, 15358145, 17992192, 29128334]; HSPA5 (BioGRID) [PMID 33957083]; HSPA7 (BioGRID) [PMID 32687490]; HSPA8 (BioGRID) [PMID 15358145, 28215707, 32687490].
SOD1 interacts with HSPA9 (BioGRID) [PMID 26344197]; HSPD1 (IntAct) [PMID 29128334]; HSPE1 (IntAct/BioGRID) [PMID 24981860, 26344197, 29128334]; HUWE1 (IntAct/BioGRID) [PMID 29128334]; IDH3A (IntAct/BioGRID) [PMID 29128334]; IFI35 (IntAct) [PMID 32814053]; ILF2 (IntAct/BioGRID) [PMID 29128334]; IMPDH2 (IntAct/BioGRID) [PMID 29128334]; IQGAP1 (IntAct/BioGRID) [PMID 29128334]; IQSEC1 (IntAct) [PMID 32814053]; ITGB1BP1 (IntAct) [PMID 32814053]; KARS1 (IntAct/HPRD) [PMID 18715867, 32814053]; KBTBD4 (IntAct) [PMID 32814053]; KIF5B (IntAct/BioGRID) [PMID 29128334]; KLC2 (IntAct/BioGRID) [PMID 26496610]; KLHL36 (IntAct) [PMID 32814053]; KPNB1 (IntAct/BioGRID) [PMID 29128334]; L3MBTL3 (IntAct) [PMID 32814053]; LACTB2 (BioGRID) [PMID 26344197]; LAMP1 (IntAct) [PMID 29128334]; LAMP2 (IntAct) [PMID 21252941]; LARS1 (IntAct/BioGRID) [PMID 29128334]; LDHA (IntAct/BioGRID) [PMID 26344197, 29128334]; LDHAL6A (IntAct/BioGRID) [PMID 26344197, 29128334]; LDHAL6B (IntAct/BioGRID) [PMID 26344197, 32814053].
SOD1 interacts with LDHB (IntAct/BioGRID) [PMID 26344197, 29128334]; LDHC (BioGRID) [PMID 26344197]; LGALS1 (BioGRID) [PMID 26344197]; LGALS3 (BioGRID) [PMID 26344197]; LGALS8 (BioGRID) [PMID 34225486]; LGMN (IntAct/BioGRID) [PMID 26496610]; LMNA (IntAct/BioGRID) [PMID 29128334]; LMNB1 (IntAct/BioGRID) [PMID 29128334]; LMNB2 (IntAct/BioGRID) [PMID 29128334]; LNX2 (IntAct) [PMID 32814053]; LSM8 (IntAct) [PMID 32814053]; MAP3K7 (IntAct/BioGRID) [PMID 32707033]; MAP4K1 (IntAct/BioGRID) [PMID 29128334]; MAPT (IntAct) [PMID 35063084]; MARCHF5 (BioGRID) [PMID 19741096]; MARCKS (BioGRID) [PMID 24981860]; MARCKSL1 (IntAct/BioGRID) [PMID 29128334]; MAT2A (IntAct/BioGRID) [PMID 29128334]; MAVS (IntAct/BioGRID) [PMID 28514442, 33961781]; MAX (BIND) [PMID 12808131]; MCM2 (IntAct/BioGRID) [PMID 29128334]; MCM3 (IntAct/BioGRID) [PMID 29128334]; MCM4 (IntAct/BioGRID) [PMID 29128334]; MCM5 (IntAct/BioGRID) [PMID 29128334]; MCM6 (IntAct/BioGRID) [PMID 29128334].
SOD1 interacts with MDH2 (IntAct/BioGRID) [PMID 24981860, 26344197, 29128334]; MED1 (BIND) [PMID 15989967]; MED11 (BIND) [PMID 15989967]; MED19 (BIND) [PMID 15989967]; MED21 (BIND) [PMID 15989967]; MED25 (BIND) [PMID 15989967]; METTL14 (IntAct) [PMID 26496610]; MGARP (IntAct) [PMID 32814053]; MIF (IntAct/BioGRID) [PMID 24981860, 29128334]; MLLT10 (IntAct/BioGRID) [PMID 24981860]; MOB1B (IntAct/BioGRID) [PMID 29128334]; MPI (BioGRID) [PMID 26344197]; MPND (IntAct) [PMID 32814053]; MRPL12 (IntAct/BioGRID) [PMID 29128334]; MRTFA (IntAct) [PMID 32814053]; MTHFD1 (IntAct/BioGRID) [PMID 29128334]; MTPN (IntAct/BioGRID) [PMID 29128334]; MTREX (IntAct) [PMID 26496610]; MYBBP1A (IntAct/BioGRID) [PMID 29128334]; MYC (BIND) [PMID 12808131]; MYCBP2 (IntAct/BioGRID) [PMID 21653829]; MYH11 (IntAct/BioGRID) [PMID 29128334]; MYLK4 (IntAct/BioGRID) [PMID 32707033]; NAA40 (BioGRID) [PMID 33916271]; NACA (IntAct/BioGRID) [PMID 29128334].
SOD1 interacts with NAP1L4 (IntAct/BioGRID) [PMID 29128334]; NBR1 (IntAct) [PMID 21252941]; NCBP1 (IntAct) [PMID 26496610]; NCBP2 (IntAct) [PMID 26496610]; NDUFAB1 (BioGRID) [PMID 31536960]; NEDD4 (IntAct/BioGRID) [PMID 24981860]; NENF (BioGRID) [PMID 31536960]; NFS1 (IntAct/BioGRID) [PMID 26496610]; NME1 (BioGRID) [PMID 22939629, 26344197]; NME2 (BioGRID) [PMID 22939629, 26344197]; NME2P1 (IntAct) [PMID 29128334]; NOP10 (IntAct/BioGRID) [PMID 29128334]; NOS2 (BioGRID) [PMID 31536960]; NSUN2 (IntAct/BioGRID) [PMID 29128334]; NUDC (BioGRID) [PMID 26344197]; NUDT21 (IntAct) [PMID 26496610]; NUP93 (IntAct/BioGRID) [PMID 29128334]; NUTF2 (BioGRID) [PMID 26344197]; OAT (BioGRID) [PMID 26344197]; OPTN (BioGRID) [PMID 23178947, 32014991]; OTUB1 (IntAct) [PMID 32814053]; OTUD7B (IntAct) [PMID 32814053]; OXCT1 (BioGRID) [PMID 26344197]; P3H1 (IntAct) [PMID 26496610]; P4HB (IntAct/BioGRID) [PMID 29128334].
SOD1 interacts with PABPC3 (BioGRID) [PMID 26344197]; PABPC4 (IntAct/BioGRID) [PMID 26344197, 29128334]; PADI4 (BIND) [PMID 15345777]; PARK7 (IntAct/BioGRID) [PMID 20406884, 24947010, 24981860, 29128334, 31536960]; PAX6 (IntAct) [PMID 35914814]; PBX4 (IntAct) [PMID 32814053]; PCBP1 (BioGRID) [PMID 26344197]; PCMT1 (IntAct/BioGRID) [PMID 26344197, 29128334]; PDCD6 (IntAct) [PMID 26496610]; PDCD6IP (IntAct/BioGRID) [PMID 26344197, 29128334]; PDIA3 (IntAct/BioGRID) [PMID 24981860, 29128334]; PDIA4 (IntAct/BioGRID) [PMID 24981860, 29128334]; PDIA6 (IntAct/BioGRID) [PMID 29128334]; PDP1 (BioGRID) [PMID 31536960]; PDXK (BioGRID) [PMID 26344197]; PDZK1IP1 (IntAct) [PMID 32814053]; PEBP1 (BioGRID) [PMID 24981860, 26344197]; PEDS1 (BioGRID) [PMID 26344197]; PEDS1-UBE2V1 (BioGRID) [PMID 26344197]; PFDN2 (IntAct/BioGRID) [PMID 29128334]; PFN1 (IntAct/BioGRID) [PMID 24981860, 29128334]; PGAM1 (BioGRID) [PMID 24981860, 26344197]; PGK1 (IntAct/BioGRID) [PMID 24981860, 29128334]; PGLS (BioGRID) [PMID 31536960]; PGM1 (BioGRID) [PMID 26344197, 31536960].
SOD1 interacts with PGM5 (BioGRID) [PMID 26344197]; PHF21A (IntAct/BioGRID) [PMID 26496610]; PHKA1 (IntAct/BioGRID) [PMID 28514442, 33961781]; PIN1 (BioGRID) [PMID 26344197]; PIR (BioGRID) [PMID 26344197]; PITPNB (IntAct/BioGRID) [PMID 26344197, 29128334]; PJA1 (BioGRID) [PMID 35701899]; PLEKHA4 (BioGRID) [PMID 31091453]; PLS3 (BioGRID) [PMID 22939629]; PMP2 (BioGRID) [PMID 26344197]; POFUT1 (BioGRID) [PMID 35831314]; POGLUT3 (BioGRID) [PMID 31536960]; POLR2A (BIND) [PMID 15899964, 16009131]; POLR2C (BioGRID) [PMID 34079125]; POLR2E (IntAct/BioGRID) [PMID 29128334]; POTEKP (IntAct) [PMID 29128334]; PPA1 (IntAct/BioGRID) [PMID 29128334]; PPIA (IntAct/BioGRID) [PMID 22939629, 26344197, 29128334]; PPIAL4A (IntAct/BioGRID) [PMID 29128334]; PPIB (BioGRID) [PMID 24981860]; PPIF (BioGRID) [PMID 26344197]; PPIL3 (BioGRID) [PMID 26344197]; PPM1A (IntAct/BioGRID) [PMID 29128334]; PPM1B (IntAct/BioGRID) [PMID 29128334]; PPP2CA (BioGRID) [PMID 22939629].
SOD1 interacts with PPP2R1A (IntAct/BioGRID) [PMID 29128334]; PPP3CA (IntAct/HPRD) [PMID 11513882, 32814053]; PRCC (IntAct/BioGRID) [PMID 26496610]; PRDX1 (BioGRID) [PMID 22939629, 26344197]; PRDX2 (IntAct/BioGRID) [PMID 22939629, 26344197, 29128334]; PRDX4 (IntAct/BioGRID) [PMID 29128334]; PRDX5 (IntAct/BioGRID) [PMID 22939629, 26344197, 29128334]; PRDX6 (IntAct/BioGRID) [PMID 29128334, 31536960]; PRKCSH (IntAct/BioGRID) [PMID 29128334]; PRKCZ (IntAct/BioGRID) [PMID 32707033]; PRPH (IntAct/BioGRID) [PMID 29128334]; PRR12 (IntAct/BioGRID) [PMID 26496610]; PRSS1 (IntAct) [PMID 26496610]; PSAP (IntAct/BioGRID) [PMID 29128334]; PSMA2 (IntAct/BioGRID) [PMID 29128334]; PSMA6 (IntAct/BioGRID) [PMID 29128334]; PSMB6 (IntAct/BioGRID) [PMID 29128334]; PSMB8 (IntAct) [PMID 32814053]; PSMC1 (IntAct/BioGRID) [PMID 29128334, 32814053]; PSMC2 (IntAct/BioGRID) [PMID 29128334]; PSMC3 (IntAct) [PMID 32814053]; PSMC4 (IntAct) [PMID 32814053]; PSMC5 (IntAct/BioGRID) [PMID 29128334]; PSMC6 (IntAct/BioGRID) [PMID 29128334]; PSMD11 (IntAct/BioGRID) [PMID 29128334].
SOD1 interacts with PSMD14 (IntAct/BioGRID) [PMID 29128334]; PSMD2 (IntAct/BioGRID) [PMID 29128334]; PSMD4 (BioGRID) [PMID 15358145]; PSME2 (IntAct/BioGRID) [PMID 29128334]; PTMA (BioGRID) [PMID 24981860]; PTMS (IntAct/BioGRID) [PMID 24981860, 29128334]; QDPR (BioGRID) [PMID 26344197]; RAB21 (IntAct/BioGRID) [PMID 29128334]; RAB9A (IntAct/BioGRID) [PMID 29128334]; RAC1 (IntAct) [PMID 18219391]; RAE1 (BioGRID) [PMID 26344197]; RAF1 (BioGRID) [PMID 36244648]; RANBP9 (IntAct) [PMID 35914814]; RAP1A (IntAct/BioGRID) [PMID 29128334]; RBBP4 (IntAct) [PMID 32814053]; RBBP6 (IntAct) [PMID 26496610]; RBL2 (BIND) [PMID 15525513]; RBM8A (IntAct/BioGRID) [PMID 29128334]; RGN (BioGRID) [PMID 26344197]; RHOA (IntAct/BioGRID) [PMID 29128334]; RIPK4 (IntAct/BioGRID) [PMID 32707033]; RND3 (BioGRID) [PMID 31871319]; RNF111 (IntAct) [PMID 32814053]; RNF112 (IntAct) [PMID 32814053]; RNF19A (IntAct/BioGRID/HPRD) [PMID 12145308, 17157513, 17666395, 32814053].
SOD1 interacts with RNF4 (BioGRID) [PMID 29180619]; RPA3 (IntAct/BioGRID) [PMID 29128334]; RPE (BioGRID) [PMID 26344197]; RPL30 (IntAct/BioGRID) [PMID 29128334]; RPP25 (IntAct) [PMID 32814053]; RPRD1B (BioGRID) [PMID 24981860]; RPSA (IntAct) [PMID 32814053]; RRAS2 (IntAct) [PMID 26496610]; RTRAF (IntAct/BioGRID) [PMID 29128334]; RUVBL1 (IntAct/BioGRID) [PMID 29128334]; RUVBL2 (IntAct/BioGRID) [PMID 29128334]; RYBP (IntAct) [PMID 32814053]; S100A11 (IntAct/BioGRID) [PMID 29128334]; SACS (IntAct/BioGRID) [PMID 30021884]; SAE1 (IntAct/BioGRID) [PMID 29128334]; SARS1 (IntAct/BioGRID) [PMID 29128334]; SCYL2 (BioGRID) [PMID 26344197]; SEM1 (IntAct) [PMID 32814053]; SERPINB5 (BioGRID) [PMID 26344197]; SERPINH1 (IntAct/BioGRID) [PMID 29128334]; SET (BioGRID) [PMID 24981860]; SF3B3 (IntAct) [PMID 32814053]; SGSM1 (IntAct) [PMID 32814053]; SKIC8 (IntAct) [PMID 32814053]; SLC27A4 (IntAct) [PMID 26496610].
SOD1 interacts with SMAD2 (IntAct/BioGRID) [PMID 20195357]; SNCA (IntAct/BioGRID) [PMID 26643113]; SND1 (IntAct/BioGRID) [PMID 29128334]; SOD2 (BioGRID) [PMID 22939629, 26344197]; SORD (BioGRID) [PMID 26344197]; SP1 (BIND) [PMID 14980218]; SP6 (IntAct) [PMID 32814053]; SPATA22 (IntAct) [PMID 32814053]; SPIN1 (IntAct/BioGRID) [PMID 29128334]; SPR (BioGRID) [PMID 26344197]; SPTBN1 (BioGRID) [PMID 22939629]; SQSTM1 (IntAct) [PMID 21252941]; SRI (BioGRID) [PMID 26344197]; SRP19 (IntAct/BioGRID) [PMID 29128334]; SRRT (IntAct) [PMID 26496610]; SSB (IntAct/BioGRID) [PMID 29128334]; SSR4 (BioGRID) [PMID 14684739]; STAC3 (IntAct) [PMID 32814053]; STIP1 (BioGRID) [PMID 26344197]; STMN1 (IntAct/BioGRID) [PMID 24981860, 29128334]; STUB1 (BioGRID) [PMID 15358145, 17157513]; STXBP1 (BioGRID) [PMID 33961781]; STXBP2 (IntAct/BioGRID) [PMID 28514442, 33961781]; SUCLG1 (BioGRID) [PMID 31536960]; SUCLG2 (BioGRID) [PMID 31536960].
SOD1 interacts with SUMF2 (BioGRID) [PMID 31536960]; SUMO2 (IntAct/BioGRID) [PMID 24981860, 29128334]; SYMPK (IntAct) [PMID 32814053]; SYNE1 (BioGRID) [PMID 26496610]; SYNE2 (IntAct/BioGRID) [PMID 26496610]; TAB1 (IntAct/BioGRID) [PMID 29128334]; TAF1 (BIND) [PMID 12808131, 15899964]; TAGLN2 (IntAct/BioGRID) [PMID 26344197, 29128334]; TANGO2 (BioGRID) [PMID 26344197]; TARDBP (BioGRID) [PMID 20933032]; TBCA (IntAct/BioGRID) [PMID 29128334]; TBL1XR1 (IntAct) [PMID 32814053]; TERF2 (IntAct) [PMID 32814053]; TIAL1 (BioGRID) [PMID 22939629]; TIMM13 (IntAct/BioGRID) [PMID 29128334]; TKT (IntAct/BioGRID) [PMID 24981860, 26344197, 29128334]; TKTL2 (BioGRID) [PMID 26344197]; TMX1 (IntAct) [PMID 32814053]; TNFAIP1 (IntAct) [PMID 32814053]; TNIP2 (BioGRID) [PMID 27609421]; TP53 (BIND) [PMID 14980218]; TPD52 (IntAct/BioGRID) [PMID 29128334]; TPI1 (IntAct/BioGRID) [PMID 24981860, 29128334, 31536960]; TPM2 (IntAct) [PMID 32814053]; TPM3 (BioGRID) [PMID 24981860].
SOD1 interacts with TPR (IntAct/BioGRID) [PMID 29128334]; TRAP1 (IntAct/BioGRID) [PMID 26344197, 29128334]; TRIM24 (IntAct/BioGRID) [PMID 24981860]; TRIM28 (IntAct/BioGRID) [PMID 29128334]; TRIM33 (BioGRID) [PMID 24981860]; TRIM67 (BioGRID) [PMID 36215168]; TRIP4 (BioGRID) [PMID 27684187]; TUBB (IntAct) [PMID 32814053]; TXN (BioGRID) [PMID 26344197]; TXN2 (BioGRID) [PMID 26344197]; TXNL1 (BioGRID) [PMID 31536960]; UBA1 (IntAct/BioGRID) [PMID 29128334]; UBB (IntAct) [PMID 32814053]; UBC (BioGRID) [PMID 15198682]; UBE2L3 (BioGRID) [PMID 26344197]; UBE2M (IntAct/BioGRID) [PMID 28581483, 29128334]; UBE2N (IntAct/BioGRID) [PMID 29128334]; UBE2V1 (BioGRID) [PMID 26344197]; UBE3A (BioGRID) [PMID 23040663]; UBQLN1 (BioGRID) [PMID 33277362]; UCHL1 (IntAct/BioGRID) [PMID 29128334, 31536960]; UFC1 (BioGRID) [PMID 26344197]; UFM1 (BioGRID) [PMID 26344197]; USP2 (IntAct) [PMID 32814053]; USP9X (IntAct/BioGRID) [PMID 26496610].
SOD1 interacts with VAT1 (IntAct/BioGRID) [PMID 29128334]; VCP (IntAct/BioGRID) [PMID 29128334, 35562734]; WTAP (IntAct) [PMID 26496610]; WWP2 (IntAct) [PMID 26496610]; XRCC5 (IntAct/BioGRID) [PMID 29128334]; XRCC6 (IntAct/BioGRID) [PMID 29128334]; YES1 (IntAct) [PMID 26496610]; YWHAB (IntAct/BioGRID) [PMID 29128334]; YWHAE (IntAct/BioGRID) [PMID 24981860]; YWHAG (IntAct/BioGRID) [PMID 29128334]; YWHAQ (IntAct/BioGRID) [PMID 29128334]; YWHAZ (IntAct/BioGRID) [PMID 29128334]; ZC3H18 (IntAct/BioGRID) [PMID 26496610, 29298432]; ZMAT2 (IntAct) [PMID 32814053]; ZMYM6 (IntAct) [PMID 32814053]; ZNF346 (IntAct) [PMID 26496610]; ZRANB1 (BioGRID) [PMID 35944360]; ZSCAN1 (IntAct) [PMID 32814053]; ZXDC (IntAct) [PMID 32814053].
SOD1 is affected by copper(2+) (IntAct) [PMID 14681455]; zinc(2+) (IntAct) [PMID 14681455].